EEF1D (Homo sapiens): relations recorded in curated interaction databases

EEF1D interacts with AAR2 (BioGRID) [PMID 28515276]; ABTB1 (IntAct/BioGRID) [PMID 21516116, 28514442, 31515488, 32296183, 33961781]; ACE2 (BioGRID) [PMID 36057605]; ACLY (BioGRID) [PMID 26344197]; ADARB1 (BioGRID) [PMID 32433965]; ADRB2 (BioGRID) [PMID 23798571]; AGR2 (BioGRID) [PMID 30575818]; AHCY (IntAct) [PMID 28877994]; AHCYL1 (BioGRID) [PMID 33961781]; AHCYL2 (IntAct/BioGRID) [PMID 28514442, 33961781]; AHNAK (BioGRID) [PMID 26344197]; AHSA1 (IntAct) [PMID 20195357]; AKAP8 (BioGRID) [PMID 26344197]; AKAP9 (IntAct) [PMID 32814053]; ALX1 (IntAct/BioGRID) [PMID 32296183]; ANGEL2 (IntAct/BioGRID) [PMID 28514442, 33961781]; ANKRD12 (IntAct) [PMID 20195357]; ANLN (IntAct/BioGRID) [PMID 26496610, 31586073]; APC (IntAct/BioGRID) [PMID 26496610]; APEX1 (BioGRID) [PMID 28986522]; APP (BioGRID) [PMID 21244100]; ARHGAP21 (IntAct/BioGRID) [PMID 20195357]; ARID3A (BioGRID) [PMID 35831314]; ARK2N (IntAct/BioGRID) [PMID 28514442, 33961781]; ASCC2 (IntAct/BioGRID/HPRD) [PMID 16169070].
EEF1D interacts with ASXL2 (BioGRID) [PMID 36180891]; ASXL3 (BioGRID) [PMID 36180891]; ATF2 (IntAct) [PMID 22304920]; ATG16L1 (BioGRID) [PMID 30196744]; ATG7 (IntAct/BioGRID) [PMID 20195357]; ATP23 (IntAct/BioGRID) [PMID 28514442, 33961781]; ATXN3 (BioGRID) [PMID 30455355]; BAG1 (BioGRID) [PMID 34428256]; BAG6 (BioGRID) [PMID 22863883]; BAP1 (BioGRID) [PMID 35446349]; BATF3 (IntAct/BioGRID) [PMID 28514442, 33961781]; BCAR3 (IntAct) [PMID 17353931]; BIRC3 (BioGRID) [PMID 30948266]; BMI1 (IntAct) [PMID 34316702]; BRCA1 (BioGRID) [PMID 26831064]; BRD4 (BioGRID) [PMID 31239290, 32416067]; C11orf58 (BioGRID) [PMID 35831314]; C1QBP (IntAct/BioGRID) [PMID 28514442]; CALM2 (IntAct) [PMID 20195357]; CAMSAP2 (IntAct/BioGRID) [PMID 20195357]; CARS1 (IntAct/BioGRID) [PMID 28514442, 33961781]; CAVIN2 (BioGRID) [PMID 35831314]; CCAR1 (IntAct) [PMID 20195357]; CCNF (BioGRID) [PMID 36114006]; CCT2 (BioGRID) [PMID 22863883].
EEF1D interacts with CCT6A (BioGRID) [PMID 22863883]; CCT7 (IntAct) [PMID 20195357]; CD48 (IntAct/BioGRID/HPRD) [PMID 16169070]; CD81 (BioGRID) [PMID 23463506]; CDC73 (BioGRID) [PMID 27462432]; CDCA8 (BioGRID) [PMID 35271311]; CDH1 (BioGRID) [PMID 25468996]; CDK1 (HPRD) [PMID 8051108]; CDK2 (BioGRID) [PMID 21319273]; CDK7 (BioGRID) [PMID 36042349]; CDK9 (BioGRID) [PMID 30649429]; CEBPD (IntAct/BioGRID) [PMID 30833792]; CFTR (IntAct) [PMID 31324722, 36012204]; CHEK2 (IntAct/BioGRID) [PMID 23178491]; CHMP4C (BioGRID) [PMID 31586073]; CIT (BioGRID) [PMID 31586073]; CKAP4 (BioGRID) [PMID 33029523]; COPS2 (BioGRID) [PMID 35831314]; CORO1A (BioGRID) [PMID 33961781]; CRMP1 (IntAct/BioGRID/HPRD) [PMID 16169070]; CSNK2A1 (IntAct/BioGRID/HPRD) [PMID 10094407, 22113938]; CTBP1 (HPRD) [PMID 10567582]; CTBP2 (HPRD) [PMID 10567582]; CTNNB1 (BioGRID) [PMID 27684187]; CTTN (IntAct) [PMID 28877994].
EEF1D interacts with CUL1 (IntAct/BioGRID) [PMID 21145461]; CUL2 (IntAct/BioGRID) [PMID 21145461]; CUL3 (BioGRID) [PMID 35563538]; CUL4A (BioGRID) [PMID 32235678]; CUL5 (IntAct/BioGRID) [PMID 21145461]; CUL7 (BioGRID) [PMID 24711643]; CYLD (BioGRID) [PMID 27591049]; CYP21A2 (IntAct/BioGRID) [PMID 30021884]; DARS1 (BIND/HPRD) [PMID 11829477]; DCAF6 (BioGRID) [PMID 33961781, 36688959]; DCK (BioGRID) [PMID 22850745]; DDX3X (BioGRID) [PMID 33029523]; DDX46 (BioGRID) [PMID 26344197]; DGCR8 (IntAct) [PMID 20195357]; DLD (IntAct/BioGRID) [PMID 29128334]; DLST (IntAct/BioGRID) [PMID 29128334]; DNAJC11 (BioGRID) [PMID 31536960]; DNAJC12 (IntAct) [PMID 20195357]; DNM1L (IntAct/BioGRID) [PMID 29128334]; DOT1L (BioGRID) [PMID 35850772]; DPP9 (IntAct) [PMID 32814053]; DYNC1H1 (IntAct) [PMID 20195357]; ECH1 (BioGRID) [PMID 21988832]; EED (BioGRID) [PMID 24457600]; EEF1A1 (IntAct/BioGRID/HPRD) [PMID 2556394, 3169261, 10094407, 26344197, 28514442, 33961781].
EEF1D interacts with EEF1A2 (IntAct/BioGRID) [PMID 17353931, 28514442, 33961781]; EEF1B2 (IntAct/BioGRID/HPRD) [PMID 2556394, 3169261, 10094407, 22863883, 26344197, 28514442 and 2 more]; EEF1G (IntAct/BioGRID/HPRD) [PMID 3169261, 10094407, 16169070, 16189514, 22863883, 25416956 and 8 more]; EFTUD2 (BioGRID) [PMID 28515276, 35831314]; EIF1B (IntAct) [PMID 17353931]; EIF6 (IntAct) [PMID 17353931]; ELF3 (IntAct/BioGRID) [PMID 17353931]; EP300 (BioGRID) [PMID 33742100]; EPRS1 (IntAct/BioGRID) [PMID 20195357]; ERP27 (IntAct/BioGRID) [PMID 25416956, 31515488, 33961781]; ESR2 (BioGRID) [PMID 29509190]; EZH2 (BioGRID) [PMID 36517590]; FAF1 (BioGRID) [PMID 28443643]; FANCD2 (BioGRID) [PMID 31180492]; FARSA (BIND) [PMID 11829477]; FBXO6 (BioGRID) [PMID 22268729]; FBXO7 (BioGRID) [PMID 27503909]; FBXW7 (BioGRID) [PMID 33658012]; FGD5 (BioGRID) [PMID 33762435]; FHDC1 (IntAct/BioGRID) [PMID 30021884]; FKBP6 (IntAct/BioGRID) [PMID 32296183]; FLNC (BioGRID) [PMID 22939629]; FMR1 (IntAct) [PMID 31413325]; FN1 (BioGRID) [PMID 19738201]; FOLR1 (BioGRID) [PMID 34185411].
EEF1D interacts with FOS (IntAct/BioGRID/HPRD) [PMID 15867431, 25609649]; FOSL1 (BioGRID) [PMID 33961781]; FOSL2 (BioGRID) [PMID 26186194, 33961781]; FOXB1 (IntAct/BioGRID) [PMID 25609649]; FOXG1 (IntAct/BioGRID) [PMID 25609649]; FOXI2 (IntAct/BioGRID) [PMID 25609649]; FOXK1 (BioGRID) [PMID 22863883]; FOXL1 (IntAct/BioGRID) [PMID 25609649]; FOXO1 (BioGRID) [PMID 36964488]; FRA10AC1 (IntAct/BioGRID/HPRD) [PMID 16169070]; FTSJ1 (IntAct) [PMID 17353931]; GARS1 (BIND/BioGRID/HPRD) [PMID 11829477]; GATA4 (BioGRID) [PMID 35182466]; GFM1 (HPRD) [PMID 2556394]; GH1 (IntAct) [PMID 17353931]; GLI1 (BioGRID) [PMID 26603838]; GPC1 (BioGRID) [PMID 27576135]; GRB2 (BioGRID) [PMID 19380743]; GSK3B (BioGRID) [PMID 30711629]; GTF2F1 (BioGRID) [PMID 26344197, 35831314]; H1-4 (IntAct/BioGRID) [PMID 30021884]; HASPIN (IntAct/BioGRID) [PMID 28514442, 33961781]; HCFC1 (BioGRID) [PMID 22863883, 26344197]; HDAC4 (BioGRID) [PMID 27684187]; HDAC6 (BioGRID) [PMID 35676659].
EEF1D interacts with HECW2 (BioGRID) [PMID 24163370]; HEXD (IntAct/BioGRID/HPRD) [PMID 16169070]; HEXIM1 (BioGRID) [PMID 29845934]; HLA-B (IntAct) [PMID 17353931]; HMG20B (HPRD) [PMID 2556394, 8294461]; HNRNPK (BioGRID) [PMID 26344197]; HNRNPUL2 (BioGRID) [PMID 33029523]; HOXD13 (BioGRID) [PMID 33961781]; HSD17B10 (IntAct/BioGRID) [PMID 29128334]; HSF1 (BioGRID) [PMID 30649429]; HSP90B1 (IntAct) [PMID 20195357]; HSPA1A (BioGRID) [PMID 32687490]; HSPA1B (BioGRID) [PMID 32687490]; HSPA5 (BioGRID) [PMID 36042349]; HSPA7 (BioGRID) [PMID 32687490]; HSPA8 (BioGRID) [PMID 32687490]; HSPB1 (BioGRID) [PMID 26344197]; HTATSF1 (IntAct) [PMID 20195357]; HTT (IntAct/BioGRID) [PMID 17500595, 25959826, 32814053]; HUWE1 (BioGRID) [PMID 25147182]; IFT70A (IntAct) [PMID 20195357]; IGF2BP3 (BioGRID) [PMID 35031058]; IGSF8 (BioGRID) [PMID 23463506]; IKBKE (IntAct) [PMID 17353931]; IKZF1 (BioGRID) [PMID 35583604].
EEF1D interacts with IKZF3 (BioGRID) [PMID 35583604]; IKZF5 (IntAct) [PMID 20195357]; ITFG1 (BioGRID) [PMID 25437307]; ITGA4 (BioGRID) [PMID 22623428]; JDP2 (IntAct) [PMID 18671972]; JUN (IntAct/BioGRID) [PMID 25609649]; KARS1 (HPRD) [PMID 11829477]; KAT6A (BioGRID) [PMID 36180891]; KDM4C (IntAct/BioGRID) [PMID 24981860]; KDM6B (BioGRID) [PMID 30224337]; KHSRP (BioGRID) [PMID 33029523]; KIFBP (BioGRID) [PMID 35831314]; KPNA1 (IntAct) [PMID 20195357]; KRT1 (BioGRID) [PMID 33029523]; KRT10 (BioGRID) [PMID 33029523]; KRT17 (BioGRID) [PMID 29859926]; KRT2 (BioGRID) [PMID 33029523]; KRT9 (BioGRID) [PMID 33029523]; KTN1 (IntAct/BioGRID/HPRD) [PMID 12773547, 28514442, 33029523, 33961781]; L1TD1 (IntAct) [PMID 25702638]; LAPTM4A (IntAct) [PMID 32814053]; LARP7 (BioGRID) [PMID 29845934]; LGALS9 (BioGRID) [PMID 31995728]; LIMA1 (IntAct/BioGRID) [PMID 26496610]; LINC01232 (BioGRID) [PMID 32814086].
EEF1D interacts with LMNA (BioGRID) [PMID 22863883, 35271311]; LRRK2 (IntAct/BioGRID) [PMID 24947832, 31046837]; MAGEB6 (IntAct) [PMID 32814053]; MAP1B (IntAct/BioGRID) [PMID 20195357, 28514442, 35831314]; MAP1LC3B (IntAct/BioGRID) [PMID 20562859, 33545068]; MAP2K1 (BioGRID) [PMID 27684187]; MAPK13 (IntAct) [PMID 19135240]; MAPK6 (IntAct) [PMID 20195357]; MAPT (IntAct) [PMID 35063084]; MATR3 (BioGRID) [PMID 26344197]; MAX (IntAct/BioGRID) [PMID 25609649]; MCC (IntAct) [PMID 17353931]; MCCC1 (BioGRID) [PMID 22939629]; MCM2 (BioGRID) [PMID 25963833]; MEN1 (BioGRID) [PMID 35850772]; MEPCE (BioGRID) [PMID 29845934]; METTL14 (IntAct/BioGRID) [PMID 29507755]; MLLT10 (IntAct/BioGRID) [PMID 24981860, 33961781]; MLLT6 (IntAct/BioGRID) [PMID 28514442, 33961781]; MPC2 (IntAct) [PMID 32814053]; MYC (BioGRID) [PMID 29467282, 36424410]; MYH9 (BioGRID) [PMID 33029523]; MYO1E (BioGRID) [PMID 33029523]; NAPA (IntAct) [PMID 28877994]; NAPG (IntAct) [PMID 28877994].
EEF1D interacts with NBR1 (BioGRID) [PMID 33545068]; NCAPD3 (IntAct) [PMID 29028794]; NEK4 (IntAct/BioGRID) [PMID 25798074]; NFKB1 (IntAct) [PMID 25609649]; NFX1 (BioGRID) [PMID 31059266]; NIPSNAP2 (BioGRID) [PMID 31536960]; NMRAL1 (BioGRID) [PMID 31796584]; NOM1 (IntAct) [PMID 20195357]; NPM1 (BioGRID) [PMID 23402259]; NR2C2 (BioGRID) [PMID 30463901]; NR2F1 (BIND/HPRD) [PMID 15604093]; NT5C2 (BioGRID) [PMID 35831314]; NTRK1 (BioGRID) [PMID 25921289]; NUDCD2 (BioGRID) [PMID 32665550]; OARD1 (BioGRID) [PMID 22863883]; PCBP1 (BioGRID) [PMID 26344197]; PCNA (IntAct) [PMID 26030842]; PDHA1 (IntAct/BioGRID) [PMID 29128334]; PER1 (IntAct) [PMID 32814053]; PFKP (BioGRID) [PMID 35831314]; PHF19 (IntAct) [PMID 32814053]; PHF23 (IntAct) [PMID 20195357]; PHGDH (IntAct) [PMID 28877994]; PHLPP1 (BioGRID) [PMID 33397691]; PIH1D1 (BioGRID) [PMID 28515276].
EEF1D interacts with PIK3R1 (IntAct) [PMID 20195357]; PKM (BioGRID) [PMID 26344197]; PKN2 (IntAct/BioGRID) [PMID 26496610]; PLEC (BioGRID) [PMID 33029523]; PLEKHA4 (BioGRID) [PMID 31091453]; PLEKHA7 (IntAct) [PMID 28877994]; PML (BioGRID) [PMID 34795231]; POT1 (IntAct/BioGRID) [PMID 21044950]; PPME1 (BioGRID) [PMID 26499835]; PRAME (IntAct/BioGRID) [PMID 28514442, 33961781]; PRKAB1 (IntAct) [PMID 17353931]; PRKCA (HPRD) [PMID 2061327]; PRKCZ (BioGRID) [PMID 29491746]; PRKN (BioGRID) [PMID 35256949, 35987950]; PRMT1 (BioGRID) [PMID 34728620]; PRNP (IntAct/BioGRID) [PMID 29791485, 36543142]; PRPF8 (BioGRID) [PMID 28515276, 35831314]; PRRC2B (BioGRID) [PMID 33029523]; PSMC1 (IntAct) [PMID 20195357]; PSMD10 (BioGRID) [PMID 22863883]; RAD21 (BioGRID) [PMID 22145905]; RAD52 (IntAct/BioGRID) [PMID 19338310]; RAF1 (IntAct/BioGRID) [PMID 36244648, 37045861]; RARA (BioGRID) [PMID 23402259]; RBM14 (BioGRID) [PMID 33029523].
EEF1D interacts with RBM39 (BioGRID) [PMID 28302793]; RC3H1 (BioGRID) [PMID 26170170]; RECQL4 (BioGRID) [PMID 29229926]; RELA (IntAct/BioGRID) [PMID 21988832]; RIPK3 (IntAct) [PMID 14743216]; RNF113A (BioGRID) [PMID 35819319]; RNF2 (BioGRID) [PMID 24457600]; RNF20 (BioGRID) [PMID 30649429]; RNF4 (BioGRID) [PMID 29180619]; RNF40 (BioGRID) [PMID 30649429]; RNF8 (BioGRID) [PMID 35831895]; RNGTT (IntAct/BioGRID) [PMID 28514442, 33961781]; RPL11 (BioGRID) [PMID 35831314]; RPL15 (BioGRID) [PMID 22939629]; RPL18 (BioGRID) [PMID 22939629]; RPL21 (IntAct) [PMID 20195357]; RPN1 (IntAct) [PMID 28877994]; RPRD1B (IntAct) [PMID 28877994]; RPS6KA1 (HPRD) [PMID 9353277]; RPSA (IntAct) [PMID 28877994]; RRBP1 (IntAct/BioGRID) [PMID 28514442, 28877994, 33029523, 33961781]; RSPRY1 (IntAct) [PMID 28877994]; RTN4 (BioGRID) [PMID 26344197]; SAFB (IntAct) [PMID 20195357, 28877994]; SDC4 (IntAct) [PMID 28877994].
EEF1D interacts with SEC13 (IntAct) [PMID 28877994]; SEC16A (BioGRID) [PMID 33961781]; SEC23A (IntAct) [PMID 28877994]; SEC23B (IntAct) [PMID 28877994]; SEC24C (IntAct) [PMID 28877994]; SEH1L (IntAct) [PMID 28877994]; SEMA7A (IntAct) [PMID 28877994]; SEPHS1 (IntAct) [PMID 28877994]; SEPTIN2 (IntAct) [PMID 28877994]; SEPTIN7 (IntAct) [PMID 28877994]; SERPINH1 (IntAct) [PMID 28877994]; SET (IntAct) [PMID 20195357, 28877994]; SETD1A (IntAct) [PMID 28877994]; SF1 (IntAct) [PMID 28877994]; SF3A3 (BioGRID) [PMID 22939629]; SFPQ (IntAct) [PMID 28877994]; SGF29 (IntAct) [PMID 28877994]; SGTA (IntAct) [PMID 28877994]; SH3GL1 (IntAct) [PMID 28877994]; SH3KBP1 (IntAct) [PMID 28877994]; SHKBP1 (IntAct) [PMID 28877994]; SIAH1 (IntAct/BioGRID) [PMID 21633900, 21988832, 25416956]; SIAH2 (BioGRID) [PMID 21988832]; SIPA1L3 (IntAct) [PMID 28877994]; SLBP (IntAct) [PMID 28877994].
EEF1D interacts with SLC26A4-AS1 (BioGRID) [PMID 32939012]; SLC33A1 (IntAct/BioGRID) [PMID 26496610]; SMN1 (IntAct) [PMID 28877994]; SMN2 (IntAct) [PMID 28877994]; SMTN (IntAct) [PMID 28877994]; SMURF1 (BioGRID) [PMID 23184937]; SNAI1 (BioGRID) [PMID 29331416]; SNCA (BioGRID) [PMID 36634849]; SNRNP200 (BioGRID) [PMID 35831314]; SNRNP70 (IntAct) [PMID 28877994]; SNW1 (IntAct) [PMID 28877994]; SNX9 (IntAct) [PMID 28877994]; SOD1 (IntAct/BioGRID) [PMID 20195357, 29128334]; SORBS1 (IntAct) [PMID 28877994]; SORBS2 (IntAct) [PMID 28877994]; SPDL1 (BioGRID) [PMID 30258100]; SPG11 (IntAct); SPINT1 (IntAct) [PMID 28877994]; SPOP (BioGRID) [PMID 32905556]; SPPL2B (IntAct) [PMID 32814053]; SPTAN1 (IntAct) [PMID 28877994]; SPTBN1 (IntAct) [PMID 28877994]; SQSTM1 (IntAct/BioGRID) [PMID 21988832, 28877994, 33545068]; SRC (IntAct) [PMID 28877994]; SRRM2 (IntAct/BioGRID) [PMID 16159877, 28877994].
EEF1D interacts with SRRT (IntAct/BioGRID) [PMID 26344197, 28877994]; SSR1 (IntAct) [PMID 28877994]; STAU1 (BioGRID) [PMID 23125841]; STIP1 (BioGRID) [PMID 33239621]; STK33 (IntAct) [PMID 20195357]; STMN1 (BioGRID) [PMID 26344197]; STOML2 (IntAct) [PMID 28877994]; STON2 (IntAct) [PMID 28877994]; SUPT5H (BioGRID) [PMID 26344197]; SUPT6H (IntAct) [PMID 20195357]; SYNPO (IntAct/BioGRID) [PMID 26496610]; TAL1 (IntAct/BioGRID) [PMID 35140242]; TENT5C (BioGRID) [PMID 32963011]; TERF1 (IntAct/BioGRID) [PMID 21044950]; TGFBR2 (BioGRID) [PMID 28443643]; TGM2 (IntAct) [PMID 32814053]; TGOLN2 (BioGRID) [PMID 35696571]; THRAP3 (BioGRID) [PMID 35831314]; TINF2 (IntAct/BioGRID) [PMID 21044950]; TIPARP (BioGRID) [PMID 35439318]; TMEM63A (IntAct) [PMID 20195357]; TNIP2 (BioGRID) [PMID 27609421]; TNKS1BP1 (BioGRID) [PMID 33029523]; TNRC6B (BioGRID) [PMID 33029523]; TOMM22 (BioGRID) [PMID 31536960].
EEF1D interacts with TOMM40 (BioGRID) [PMID 31536960]; TOMM5 (BioGRID) [PMID 31536960]; TPR (BioGRID) [PMID 22939629, 26344197]; TPT1 (IntAct/BioGRID/HPRD) [PMID 15062873, 25416956]; TRAF6 (IntAct) [PMID 17353931]; TRIM21 (IntAct) [PMID 11461834]; TRIM25 (BioGRID) [PMID 29117863]; TRIM28 (BioGRID) [PMID 29955894]; TRIM67 (BioGRID) [PMID 36215168]; TUBB3 (IntAct/BioGRID) [PMID 28514442]; TUBB8 (IntAct/BioGRID) [PMID 28514442, 33961781]; TUBGCP6 (BioGRID) [PMID 33961781]; U2AF2 (BioGRID) [PMID 26641092]; UBC (BioGRID) [PMID 27182664]; UBE2A (BioGRID) [PMID 30649429]; UBE2M (BioGRID) [PMID 28581483]; UBQLN2 (BioGRID) [PMID 30442662]; UHMK1 (BioGRID) [PMID 33961781]; UPF1 (BioGRID) [PMID 33029523]; USP14 (BioGRID) [PMID 30425250]; USP40 (BioGRID) [PMID 35605301]; USP7 (BioGRID) [PMID 36243803]; USP9X (BioGRID) [PMID 35831314]; VARS1 (IntAct/BioGRID) [PMID 3169261, 22863883, 26344197, 28514442, 33029523, 33961781]; VARS2 (HPRD) [PMID 3169261].
EEF1D interacts with VCAM1 (IntAct/BioGRID) [PMID 19738201, 22623428]; VCP (BioGRID) [PMID 35562734]; VDAC2 (IntAct) [PMID 32814053]; VDAC3 (BioGRID) [PMID 31536960]; VHL (IntAct) [PMID 17353931]; VIM (BioGRID) [PMID 22863883, 33029523]; VIRMA (BioGRID) [PMID 29507755]; VWA8 (IntAct/BioGRID) [PMID 28514442, 33961781]; WASHC4 (BioGRID) [PMID 33961781]; WASHC5 (BioGRID) [PMID 33961781]; WASL (IntAct) [PMID 20195357]; WDR5 (BioGRID) [PMID 33022573]; WWP1 (BioGRID) [PMID 35264565]; YTHDC1 (BioGRID) [PMID 34048709]; ZNF106 (IntAct) [PMID 20195357]; ZNHIT1 (IntAct) [PMID 32814053]; ZRANB1 (BioGRID) [PMID 35944360]; ZW10 (BioGRID) [PMID 22863883].